# HIPK4 (homeodomain interacting protein kinase 4)

Organism: Homo sapiens
Source: KEA3, PhosD.All library
Content: substrates predicted by PhosD

Predicted substrates (154):
TTN, LYN, PAX6, LZTR1, TRIP10, ARAF, RCN1, CDK6, HOXA3, ITCH, LRRK2, RPS6KA1, NOTCH1, PAX3, GRK2, SRC, WAS, NFKB1, SIK1, EEF2K, NEB, SH3KBP1, PRKCA, TBK1, VAV1,
CRK, MLXIP, LPCAT1, MPP1, AKT1, CSNK2A1, PDPK1, ZDHHC17, STK11, HOXB6, CSK, CCM2, POU5F1, MKNK1, MYF6, ASAP1, DYSF, RYR1, MNT, GRB2, ACTN1, PBX2, CENPB, PRKACB, MAP4K1,
HAND1, VASP, ZBTB3, MYOG, PRKACG, MACF1, GRB7, MXD4, ERBB2, SYNGAP1, HACE1, GSK3A, CDK16, CAMK1, SPTBN1, MEIS1, RPS6KA2, HOXB7, HAND2, FGR, ERBB4, ALX4, SMURF2, CAMK1D, EGFR,
PRKCE, SOX10, KCTD17, LIMK1, SORBS3, FGFR3, SMURF1, PRRX1, TP73, BRAF, AURKA, RAF1, MAP3K3, KRIT1, TFAP4, POU3F2, SGK1, SYK, MLXIPL, TCF12, MXD1, SRPK2, MEIS2, DYRK1A, TCF3,
HIPK4, PBX1, IQGAP1, UBASH3B, SHANK1, RYR2, HOXC4, KCTD12, TES, TERF1, NIN, STK3, EPS15, MAPK1, PTPN13, HOXA1, POU2F1, DYRK1B, CETN1, MEOX1, ZBTB25, AKAP13, CACNB2, ELF5, PALS2,
RIPK1, CAMKK2, HOXD9, PHOX2A, MYOD1, LCP1, MAP2K1, IKBKG, CDKN2A, HHEX, LIMS1, DST, MLX, PBX3, FHL1, SHC1, PRRX2, EPAS1, NOXA1, EPHA8, GSK3B, STK25, RASGRP3, LCK, OPTN,
PSD3, MAPK3, POU3F3, CAMK4
